Focal lissencephaly
Homo sapiens, Human Phenotype Ontology gene annotations

A congenital absence of the convolutions of the cerebral cortex and a poorly formed sylvian fissure that affects a particular part of the cortex.

Identifier: HP:0007187
Parent terms: is a Lissencephaly

Genes with this phenotype in their diseases (1):
- GPX4 (glutathione peroxidase 4): spondylometaphyseal dysplasia, Sedaghatian type (OMIM:250220)
